# tight junction organization

Organism: Xenopus tropicalis
Source: Gene Ontology annotations
Aspect: biological process
Evidence codes: IBA biological aspect of ancestor

A process that is carried out at the cellular level which results in the assembly, arrangement of constituent parts, or disassembly of a tight junction. A tight junction seals cells together in an epithelium in a way that prevents even small molecules from leaking from one side of the sheet to the other.

Genes annotated directly (1):
- cldn19 (claudin 19): involved in, IBA

Further genes annotated to more specific terms (16):
cldn1, cldn11, cldn18, cldn3, cldn5, grhl2, lsr, marveld2, mpdz, ocel1, ocel1.2, ocln, patj, pof1b, slc39a9, tbcd

Identifier: GO:0120193
Synonyms: occluding cell junction organization; occluding junction organization
Parent terms: is a cell-cell junction organization
Child terms with annotated genes: tight junction assembly (16)
